GO term: Golgi membrane
Species: Bos taurus
Database: Gene Ontology annotations
Description: The lipid bilayer surrounding any of the compartments of the Golgi apparatus.
Identifier: GO:0000139
Synonyms: Golgi apparatus membrane
Parent terms: is a bounding membrane of organelle; part of Golgi apparatus
Child terms with annotated genes: cytoplasmic side of Golgi membrane (2)
Aspect: cellular component
Evidence codes: EXP inferred from experiment; IBA biological aspect of ancestor; IDA direct assay; IEA electronic annotation; ISS sequence or structural similarity; TAS traceable author statement

Genes annotated directly (24):
- ADAM10 (ADAM metallopeptidase domain 10): located in, EXP PMID:10097139; IEA
- ALDH7A1 (aldehyde dehydrogenase 7 family member A1): located in, IEA; ISS | is active in, ISS
- ARF1 (ADP ribosylation factor 1): located in, EXP PMID:8505331; IEA
- ARF4 (ADP ribosylation factor 4): located in, ISS
- ARFGAP2 (ADP ribosylation factor GTPase activating protein 2): is active in, IEA; ISS | located in, IEA
- ARFGAP3 (ADP ribosylation factor GTPase activating protein 3): is active in, ISS | located in, ISS; IEA
- ATP2C1 (ATPase secretory pathway Ca2+ transporting 1): is active in, IBA | located in, ISS
- CHP1 (calcineurin like EF-hand protein 1): located in, ISS
- COPB1 (COPI coat complex subunit beta 1): located in, EXP PMID:1631136; EXP PMID:8505331; IEA
- CREB3 (cAMP responsive element binding protein 3): located in, ISS
- CSNK1A1 (casein kinase 1 alpha 1): located in, IDA (part of mammary gland) PMID:6952938; IEA
- CSNK1B (casein kinase I beta): located in, IDA (part of mammary gland) PMID:6952938
- CSNK1D (casein kinase 1 delta): located in, IDA (part of mammary gland) PMID:6952938; IEA
- ECE2 (endothelin converting enzyme 2): located in, IDA PMID:12054617; EXP PMID:12054617; IEA
- GABARAPL2 (GABA type A receptor associated protein like 2): located in, IDA PMID:10747018; IEA
- HACE1 (HECT domain and ankyrin repeat containing E3 ubiquitin protein ligase 1): is active in, IBA | located in, ISS
- KDELR1 (KDEL endoplasmic reticulum protein retention receptor 1): located in, EXP PMID:8380600; IEA; ISS
- LMAN2L (lectin, mannose binding 2 like): located in, IEA | is active in, IBA
- MANEA (mannosidase endo-alpha): is active in, IEA | located in, IEA
- RHO (rhodopsin): located in, TAS
- SLC35A4 (solute carrier family 35 member A4): is active in, IBA | located in, IEA; ISS
- SLC35A5 (solute carrier family 35 member A5): is active in, ISS; IBA | located in, IEA; ISS
- SLC35D1 (solute carrier family 35 member D1): is active in, ISS; IBA | located in, ISS; IEA
- ST6GALNAC1 (ST6 N-acetylgalactosaminide alpha-2,6-sialyltransferase 1): is active in, IBA; IEA | located in, IEA

Genes annotated directly: is active in, IBA | located in, IEA (25):
SGMS2 FKRP B3GAT3 B3GNT4 GOSR1 COPG2 RAB2A RER1 VPS45 CASD1 B3GALT6 MAN1C1 SYS1 B3GALT9 UBIAD1 PCSK7 ACBD3 B3GNT6 B3GNT7 MGAT2 B3GNT9 COPG1 B3GAT1 ZDHHC17 ZDHHC13

Genes annotated directly: located in, IEA (243):
GCNT2, GORASP1, RAB12, CHST11, CADM4, PLD1, QSOX1, MAN2A1, PKMYT1, MARCHF4, GOLGA5, BET1L, KDELR3, WLS, MGAT1, GLG1, GORASP2, STX18, SCAMP3, YIF1B, GOLIM4, SEC16A, GOLGA3, MGAT5B, NDST3,
TMEM87B, NDST2, TMED9, ST6GALNAC6, GOLT1A, SPPL2B, CSNK1E, SHH, GALNT11, B4GALNT2, GRM6, ICA1, SMPD3, ARMH3, FAIM2, SGMS1, CHST13, CHST12, TMEM167B, USP32, TRAF3IP3, WSCD2, ARHGAP21, A0AAA9S9I6, GOLPH3L,
MTOR, ST8SIA3, RAB26, COPE, CHST2, PGAP4, SREBF2, ST8SIA2, POFUT3, PLD4, ST8SIA6, COG1, ZDHHC8, GAL3ST2, WHAMM, F6QK68, COG8, STX16, TMEM130, CHST8, COPA, LEPROT, RAB6A, B4GALT6, B4GALT4,
LRRK2, GOLT1B, GOLGA1, LARGE2, HS3ST2, RASGRP1, GPSM1, B3GAT2, GLIPR2, VPS13B, GOLGA2, GALNT7, PI4K2B, AP3D1, GBA2, ST6GALNAC3, ST3GAL5, CHST3, GAL3ST1, ST6GAL1, ABCA12, CAV2, TBC1D20, TNKS2, RHBDD2,
ST3GAL6, STX10, MAN1A2, YIPF2, CHST4, B4GALT3, DHH, MAN2A2, COG2, ZDHHC23, A0A3Q1NMV1, MMD2, TRIM23, LARGE1, RNF125, GCC1, A4GALT, TAPBP, GALNT5, CHST1, MGAT5, SLC35A1, FKTN, ST8SIA1, RAB11FIP3,
GPER1, ST3GAL4, WSCD1, EBAG9, USO1, GALNT17, GOSR2, YIPF1, YIPF4, SEC16B, HS3ST6, LOC112447392, CNIH1, FTCD, TMEM59L, DIPK2A, QPCTL, LOC787679, B3GNT5, CAV3, SREBF1, MFNG, MPP4, ABCA5, ST6GALNAC5,
B3GALNT2, RNF24, ST6GALNAC4, LOC617301, COPZ1, SCOC, HS2ST1, COG3, DOP1A, TNKS, ARFIP1, POFUT4, OSBP, TMEM167A, GALNT12, CHST7, ST8SIA5, DOP1B, LFNG, GALNT3, CHST6, COG6, GOLGA7B, TAPBPL, GNPTAB,
ERGIC1, CLCN5, LPCAT2, NDST4, CLSTN1, ABCA6, TMEM87A, ARCN1, ST6GALNAC2, RAB11FIP5, CHST15, A0A3Q1M9K7, MARCHF9, B4GALNT1, LLGL1, CHST9, ARL3, DHCR24, PYCARD, EGFR, TPST1, GALNT15, FNDC3A, A0A3Q1MEQ5, FZD5,
IHH, GALNT18, HS3ST3A1, CHST10, YKT6, GALNT13, UXS1, OTOF, COPZ2, GCNT7, SEC23A, RAB36, PIKFYVE, CORO7, RAB34, PXYLP1, GALNT10, GALNT8, ACER3, GCNT4, B3GALT5, ABCA7, PLCE1, NDFIP1, CLSTN2,
B4GALT5, C23H6orf89, SLC50A1, SLC9A8, HS3ST3B1, B3GALT1, RFNG, CAMK1G, MYO18A, LYSMD3, GALNTL6, UST, GAD2, GALNT9, XYLT1, GCNT3, GALNT14, GALNT2

Genes annotated directly: located in, IEA; ISS (29):
GLT8D1 PI4KB RHEB ZDHHC4 IGF2R SCAMP5 ST8SIA4 ARFGEF1 ATG9A PGAP2 ZDHHC9 COG5 EMP2 ITM2B XYLT2 DRD2 NAPEPLD HAS2 STING1 COG4 GCNT1 SCAP ROCK1 MMGT1 LYSET
RHBDF1 SLC16A13 ASAP1 TNFRSF1A

Genes annotated directly: is active in, IBA (20):
- ACER2 (alkaline ceramidase 2)
- ARFGAP1 (ADP ribosylation factor GTPase activating protein 1)
- ERGIC3 (ERGIC and golgi 3)
- FURIN (furin, paired basic amino acid cleaving enzyme)
- HUWE1 (HECT, UBA and WWE domain containing E3 ubiquitin protein ligase 1)
- IFT27 (intraflagellar transport 27)
- MAN1A1 (mannosidase alpha class 1A member 1)
- PCSK4 (proprotein convertase subtilisin/kexin type 4)
- RGP1 (RGP1 homolog, RAB6A GEF complex partner 1)
- RNF175 (ring finger protein 175)
- SH3BP5 (SH3 domain binding protein 5)
- SLC35B1 (solute carrier family 35 member B1)
- SLC35B4 (solute carrier family 35 member B4)
- SLC35D3 (solute carrier family 35 member D3)
- SLC35E2 (solute carrier family 35 member E2)
- SLC35E3 (solute carrier family 35 member E3)
- SLC35E4 (solute carrier family 35 member E4)
- SLC35H1 (solute carrier family 35 member H1)
- TEX261 (testis expressed 261)
- TVP23C (trans-golgi network vesicle protein 23 homolog C)

Genes annotated directly: is active in, IEA (5):
PAQR3, SLC2A1, SLC30A5, SLC35B3, SLC35D2

Genes annotated directly: located in, IEA; ISS | is active in, IBA (4):
PGAP3 POMGNT1 SLC35A3 SLC35A2

Genes annotated directly: located in, ISS; IEA (62):
- APOO (apolipoprotein O)
- ARL1 (ADP ribosylation factor like GTPase 1)
- ATL1 (atlastin GTPase 1)
- ATP8A2 (ATPase, aminophospholipid transporter, class I, type 8A, member 2)
- B4GAT1 (beta-1,4-glucuronyltransferase 1)
- CAV1 (caveolin 1)
- CHPT1 (choline phosphotransferase 1)
- CLSTN3 (calsyntenin 3)
- COG7 (component of oligomeric golgi complex 7)
- COPB2 (COPI coat complex subunit beta 2)
- DBNL (drebrin like)
- DSE (dermatan sulfate epimerase)
- EXT1 (exostosin glycosyltransferase 1)
- EXT2 (exostosin glycosyltransferase 2)
- FUT9 (fucosyltransferase 9)
- GABARAP (GABA type A receptor-associated protein)
- GALNT6 (polypeptide N-acetylgalactosaminyltransferase 6)
- GLCE (glucuronic acid epimerase)
- GOLGA7 (golgin A7)
- GPHR (G protein-coupled receptor 89A)
- GPR108 (G protein-coupled receptor 108)
- HEPACAM2 (HEPACAM family member 2)
- KDELR2 (KDEL endoplasmic reticulum protein retention receptor 2)
- MAPKAP1 (MAPK associated protein 1)
- MARCHF2 (membrane associated ring-CH-type finger 2)
- MARCHF8 (membrane associated ring-CH-type finger 8)
- MBTPS2 (membrane bound transcription factor peptidase, site 2)
- MGAT4A (alpha-1,3-mannosyl-glycoprotein 4-beta-N-acetylglucosaminyltransferase A)
- MOSPD1 (motile sperm domain containing 1)
- MR1 (major histocompatibility complex, class I-related)
- NLRP3 (NLR family pyrin domain containing 3)
- NMNAT2 (nicotinamide nucleotide adenylyltransferase 2)
- OAS2 (2'-5'-oligoadenylate synthetase 2)
- PITPNB (phosphatidylinositol transfer protein beta)
- PLA2G4A (phospholipase A2 group IVA)
- PLD3 (phospholipase D family member 3)
- PLPP3 (phospholipid phosphatase 3)
- PSEN1 (presenilin 1)
- PSEN2 (presenilin 2)
- RAB11A (RAB11A, member RAS oncogene family)
- RAB21 (RAB21, member RAS oncogene family)
- RAB30 (RAB30, member RAS oncogene family)
- RAB6B (RAB6B, member RAS oncogene family)
- RHOU (ras homolog family member U)
- RTN3 (reticulon 3)
- SACM1L (SAC1 like phosphatidylinositide phosphatase)
- SERINC3 (serine incorporator 3)
- SH3GLB1 (SH3 domain containing GRB2 like, endophilin B1)
- SLC30A7 (solute carrier family 30 member 7)
- SLC39A13 (solute carrier family 39 member 13)
- SNAP29 (synaptosome associated protein 29)
- SPRING1 (SREBF pathway regulator in golgi 1)
- SURF4 (surfeit 4)
- TMCO1 (transmembrane and coiled-coil domains 1)
- TMED10 (transmembrane p24 trafficking protein 10)
- TMEM50B (transmembrane protein 50B)
- TMEM59 (transmembrane protein 59)
- TPST2 (tyrosylprotein sulfotransferase 2)
- TRAPPC4 (trafficking protein particle complex subunit 4)
- YIPF6 (Yip1 domain family member 6)
- ZDHHC20 (zinc finger DHHC-type palmitoyltransferase 20)
- ZDHHC21 (zinc finger DHHC-type palmitoyltransferase 21)

Genes annotated directly: is active in, IBA | located in, ISS; IEA (6):
- UNC50 (unc-50 inner nuclear membrane RNA binding protein)
- SLC35C1 (solute carrier family 35 member C1)
- YIF1A (Yip1 interacting factor homolog A, membrane trafficking protein)
- NAA60 (N-alpha-acetyltransferase 60, NatF catalytic subunit)
- STX5 (syntaxin 5)
- HPD (4-hydroxyphenylpyruvate dioxygenase)

Further genes annotated to more specific terms (1):
HID1
